# neuron differentiation (GO:0030182)

Organism: Danio rerio
Source: FishEnrichr library GO Biological Process 2018
Set type: genes annotated to a Gene Ontology biological process

Genes (51):
casp3a, sim1a, myo7aa, phox2a, gle1, wnt1, hsd17b4, sncb, shha, wnt2bb, hgfb, fgf16, wnt3, wnt16, wnt7aa, shhb, adgrl1, ap1b1, fgf8a, sox3, wnt2ba, crx, LOC103910042, gas7a, wnt2,
isl1a, lrsam1, fgf3, fmr1, LOC103911606, wnt8b, wnt8a, wnt3a, med12, kcnc3a, dctn1a, atp2b2, ctdsp2, dlx4b, smarca4a, draxina, rb1, fxr2, per1b, fxr1, tbx2b, hand2, dlx3b, cdk5, hgfa,
sox2
